Porokeratosis of Mibelli
Homo sapiens, DisGeNET, all sources

UMLS: C0949506
Class: Disease or Syndrome

Score 0.3 or more (2):
- PMVK (phosphomevalonate kinase)
- MVK (mevalonate kinase)

Score below 0.1, mostly text-mined (7):
TP53, MVD, FDPS, XRS, GGPS1, ARPC3, EMILIN2
